Organism: Rattus norvegicus
Source: miEAA, GO Annotations indirect mature

microRNAs (7):
- rno-miR-1-3p
- rno-miR-203a-3p
- rno-miR-206-3p
- rno-miR-29a-3p
- rno-miR-29b-3p
- rno-miR-29c-3p
- rno-miR-320-3p

microRNA set: cranial suture morphogenesis (GO:0060363)
